Diaphyseal cortical sclerosis
Homo sapiens, Human Phenotype Ontology gene annotations

An elevation in bone density of the cortex of one or more diaphyses. Sclerosis is normally detected on a radiograph as an area of increased opacity.

Identifier: HP:0005045
Parent terms: is a Diaphyseal sclerosis

Genes with this phenotype in their diseases (2):
- ANO5 (anoctamin 5): gnathodiaphyseal dysplasia (OMIM:166260)
- MTAP (methylthioadenosine phosphorylase): diaphyseal medullary stenosis-bone malignancy syndrome (OMIM:112250)
